GOBP_POSITIVE_REGULATION_OF_G_PROTEIN_COUPLED_RECEPTOR_SIGNALING_PATHWAY
Homo sapiens, MSigDB 2026.2.Hs, GO biological process

positive regulation of G protein-coupled receptor signaling pathway

Exact source: GO:0045745

Members (41):
ACP3 ADORA1 APP C3 CAV2 CCL5 CHGA DRD2 DRD3 EDN1 F2 GAS2L2 GPER1 GRP GSK3A HIF1A INSL5 ITGB3 KLK14 KLK5 KLK6 LRRK2 MIR1-1 MRAP MRAP2
NECAB2 NOS1 NRXN1 PDE6G PDE6H PHB1 PKD2 POMC PRKCA PRKD1 PRMT5 RGS2 RLN3 SLC39A14 TREM2 VPS35
